GO term: positive regulation of Ras protein signal transduction
Species: Rattus norvegicus
Database: Gene Ontology annotations
Description: Any process that activates or increases the frequency, rate or extent of Ras protein signal transduction.
Identifier: GO:0046579
Synonyms: up regulation of Ras protein signal transduction; up-regulation of Ras protein signal transduction; upregulation of Ras protein signal transduction
Parent terms: is a regulation of Ras protein signal transduction; is a positive regulation of small GTPase mediated signal transduction
Regulates: positively regulates Ras protein signal transduction
Aspect: biological process
Evidence codes: IBA biological aspect of ancestor; IDA direct assay; IEA electronic annotation; IMP mutant phenotype; ISO sequence orthology; ISS sequence or structural similarity

Genes annotated directly (9):
- Arpp19 (cAMP-regulated phosphoprotein 19): involved in, IDA PMID:12221279
- Erbb2 (erb-b2 receptor tyrosine kinase 2): involved in, IMP PMID:12673197
- Hras (HRas proto-oncogene, GTPase): acts upstream of or within, IMP PMID:19029245
- Map2k1 (mitogen activated protein kinase kinase 1): acts upstream of or within, IMP PMID:19029245
- Notch2 (notch receptor 2): involved in, ISS; ISO
- Ntrk1 (neurotrophic receptor tyrosine kinase 1): involved in, ISS; ISO
- Rasgrf1 (RAS protein-specific guanine nucleotide-releasing factor 1): involved in, IDA PMID:21382555
- Shoc2 (SHOC2 leucine-rich repeat scaffold protein): involved in, ISS; IBA; IEA; ISO
- Src (SRC proto-oncogene, non-receptor tyrosine kinase): involved in, IMP PMID:8626602

Genes annotated directly: involved in, ISO (6):
Igf1 Ngf Picalm Rasgef1a Rasgrp1 Whr1

Genes annotated directly: involved in, IEA; ISO (4):
- Epo (erythropoietin)
- Notch1 (notch receptor 1)
- Fgf10 (fibroblast growth factor 10)
- Mmd2 (monocyte to macrophage differentiation-associated 2)

Genes annotated directly: acts upstream of or within, ISO (4):
Nrg1, Csf1, Dgki, Kitlg

Shown not to apply (1):
- Ntrk1 : involved in, ISO
